Neuron projection membrane
Homo sapiens, Enrichr library Jensen COMPARTMENTS

Set type: proteins located in a subcellular compartment
Resource: http://compartments.jensenlab.org/

Genes (34):
ADORA1 ANK1 ATF4 ATP2B1 CNTNAP2 DDN EPB41L3 GABARAPL1 GABRG2 GPER1 GRIA1 HPCA ITGA8 KCNC1 KCNC2 KCNC3 KCNH1 KCNJ11 LAMP5 MAPK8IP3 MYO1D NRG1 OPRD1 OPRM1 PALM
SGCE SHISA9 SHPK SLC1A2 SPTBN1 TACR3 TRPV1 UNC5A WLS
